# S-adenosylmethioninamine metabolic process

Organism: Mus musculus
Source: Gene Ontology annotations
Aspect: biological process
Evidence codes: ISO sequence orthology

The chemical reactions and pathways involving S-adenosylmethioninamine, (5-deoxy-5-adenosyl)(3-aminopropyl) methylsulfonium salt.

Genes annotated directly (1):
- Icmt (isoprenylcysteine carboxyl methyltransferase): involved in, ISO

Identifier: GO:0046499
Synonyms: S-adenosylmethioninamine metabolism
Parent terms: is a sulfur compound metabolic process; is a purine ribonucleoside metabolic process
